LN382
Homo sapiens, Harmonizome dataset Achilles Cell Line Gene Essentiality Profiles

Human glioblastoma cell line. (BRENDA Tissue and Enzyme Source Ontology, BTO_0004459)

Set type: cell line
Association: gene-cell line associations by sensitivity of cell line to gene knockdown
Measurement: relative cell proliferation

Increased fitness (230):
AHCY, DPEP2, ECH1, TSN, ZNF655, FANCD2, TAAR2, ZNF800, MPPE1, TSPO, TGM5, CTDNEP1, IFT20, UGT2B28, SLC6A7, CD3G, SHPRH, KLK4, PKD2L1, ZNF788P, ZNF619, DLG5, ABCC3, TFPI, GTF3C3,
PLEKHA5, RDH8, KRT17, ACOX1, ZZEF1, CACNA2D3, GSTP1, GTF2A2, CHRFAM7A, HUWE1, SNX1, TP53RK, OR2L13, PLPP4, NOTCH2, NUCKS1, SLC41A1, AQP3, PHF5A, AHCYL1, PTPN7, EPHA6, SCARA3, TLR5, GDPD2,
OR7G2, PGRMC2, ADAM22, DDX60, GRK4, PLOD2, POLR1F, SLC6A8, OR2T1, FER, GAPDHS, COX10, CCDC146, RHPN1, ZNF93, CYLD, SMAD4, SOAT2, DIMT1, PITRM1, ZNF430, RANBP2, IL18R1, DNAJC8, ADA2,
TBX5, ZIK1, ANKRD17, XRN2, DDB1, LRP12, SIX6, NELL1, CSTB, OR52B2, ZNF546, L3MBTL4, PEX1, MT3, IRGC, SERPING1, LUZP4, PRB4, CKLF-CMTM1, H2AZ1, WNT4, CSF3R, PHF6, NUDT1, LILRA4,
NR1H3, GRSF1, MXI1, PNPLA8, NDUFA10, TRIP13, CHI3L1, MAST2, SLC35B1, RAD9A, MLEC, ZNF611, ZSCAN20, SLC2A5, PRMT6, ZNF57, ABL1, PTGR3, CIB4, RHBDD2, NDN, TOM1, UBL4B, UGT1A1, TXNRD1,
PPP3CA, CYC1, B3GAT2, UBE3B, SUGT1, MLH1, CLEC4D, TRIM6, S1PR5, ZNF140, OC90, PLEKHG1, SLC9A5, RPE, TWNK, CAPSL, RPS18, PRDM10, GRM8, COPZ1, LOC256374, ECEL1, DYNLL1, SALL1, ADAMTS3,
SCRT1, JUP, CSF2, PURA, MAP7D1, E4F1, EHBP1, PPP1CB, LSAMP, UBR5, SLC35D4, TM7SF2, SASH3, PRPF3, SNRNP27, L3MBTL1, S100A13, MAP3K12, EPB41, TULP4, TRPM6, MCTP1, ZNF236, CXCR2, IRF2BP1,
DHX58, DNAJB12, CLEC7A, PRSS35, CDH20, ATF7IP2, GTPBP4, NF1, OR2G3, TPSG1, INTS6, SGPL1, SEC22C, LSM2, SCN2A, NDUFA9, GUSBP1, IGLL1, PAQR4, POLG2, GDPD5, KCMF1, SEMA5A, ADSL, PCDHGA10,
CD34, ETNK1, GRHL2, GPX5, AMELX, RPGR, THADA, RBM25, RHBDD3, MTHFR, MADD, LGR6, H1-9P, RNF144B, DDX17, KIR2DS4, EXOC2, ZNF454, RASD2, EIF4A3, OR5AU1, FBXW11, TUBB8, PRDM12, C6orf118,
ZC3H18, GCLM, ABR, DNM1P46, HOXA6

Decreased fitness (188):
GCKR, SIRT4, LOC441528, ELMO2, PON1, GUCA2A, MBL2, TRPM2, TRIM45, IDI1, INPP5K, CTRL, PTGR2, B3GNT5, TNFRSF13C, USP9X, ZNF780B, ACTC1, DTX2, ACHE, NODAL, ERF, CACNA1I, FOSB, FOXH1,
ZFP37, ARHGEF4, TGFB2, KLRA1P, PBX2, PCDHGB3, KRT73, ST3GAL3, TRIM13, VRK3, PTPRCAP, BBX, IL16, SAG, TAS2R9, MIS18BP1, SLC39A5, TRIM50, TAF1A, TUFT1, IL36A, KATNB1, RLIM, POP1, CITED4,
KCNE4, MCM6, ZNF407, GALK2, DSTYK, LENG8, INPP5A, RC3H2, CYB561, MAP3K11, ZNF557, ZNF484, PCSK6, E2F1, TRIM49, CES5A, ETV7, CEBPZ, RHOV, POLR3G, GNAL, CDK19, TMOD4, NQO1, EFEMP2,
STX4, EPHA7, MMP2, TBX21, TTLL4, TRMT1, EN2, EIF2AK3, RBBP7, GJA3, PRSS2, DUS3L, TAS1R2, TAOK1, CCNL1, H4C5, RXRG, GRK5, ADAMTS16, GSR, TOP1, PGM1, USP14, ACVR1, UBAP1,
TGFBR1, SMPD3, ADRB2, TEAD3, H2BC18, DDX49, ZMAT2, HDAC7, NANP, HPCA, CCNB1, TMPRSS13, CBLB, OVCA2, F2, PXK, CBR1, SPTLC2, MMP13, HNRNPR, LDLRAP1, AKR1A1, BMAL1, SLC26A3, DNMT1,
EDN1, PPT1, ARF1, GPR119, DPM2, HIF1A, RPTOR, NONO, OR52L1, DCN, SLC26A11, SERPINB5, IDH3G, P2RX4, TRPC7, IRF9, ZBTB22, OR8S1, MYL12A, GAPDH, SYT3, FGF21, CEBPA, RPP25, EBAG9,
BMP5, ADH6, HOXA9, CASP5, PRTN3, SHOX, GBA1, NEK11, MAP6, H3-5, ZNF623, LMBR1, ZNF37A, HSD17B14, CPSF1, EPHA5, MYCN, NCOA4, ARHGEF2, CDX4, MRC2, IFI16, HCAR1, INPP5D, SERPINA4,
PLPP2, PSMA6, JAG2, ZNF621, THOP1, MITF, DCHS2, PREB, DUX3, NTRK3, GRK2, IKBKG, PEG3
